# hepatic angiomyolipoma

Organism: Rattus norvegicus
Source: Alliance of Genome Resources disease annotations
Evidence codes: IAGP association of genotype and phenotype; IEA electronic annotation

Associated genes (1):
- Tsc2 (TSC complex subunit 2): implicated, IAGP PMID:22251200; IAGP PMID:29512829 | implicated via orthology, IEA based on TSC2 (Hsa)

Identifier: DOID:3317
Parent terms: is a angiomyolipoma; is a liver benign neoplasm
